# epoxide metabolic process

Organism: Mus musculus
Source: Gene Ontology annotations
Aspect: biological process
Evidence codes: IBA biological aspect of ancestor; IEA electronic annotation; IMP mutant phenotype; ISO sequence orthology

The chemical reactions and pathways involving epoxides, compounds in which an oxygen atom is directly attached to two adjacent or non-adjacent carbon atoms of a carbon chain or ring system; thus cyclic ethers.

Genes annotated directly (3):
- Ephx1 (epoxide hydrolase 1, microsomal): involved in, IBA; ISO; IEA
- Ephx2 (epoxide hydrolase 2, cytoplasmic): involved in, IMP PMID:21217101; ISO; IEA
- Ephx3 (epoxide hydrolase 3): involved in, ISO

Further genes annotated to more specific terms (2):
- Alox5 (arachidonate 5-lipoxygenase)
- Alox12 (arachidonate 12-lipoxygenase)

Identifier: GO:0097176
Synonyms: epoxide metabolism
Parent terms: is a metabolic process
Child terms with annotated genes: leukotriene A4 metabolic process (2)
